Organism: Mus musculus
Source: MSigDB 2026.2.Mm, Mammalian Phenotype Ontology

Members (5):
Pax2, Pitx2, Gdf11, Rpl24, Rps7

Gene list: MP_DELAYED_OPTIC_FISSURE_CLOSURE
late onset of the initiation and/or completion of closure of the transient gap in the ventral margin of the developing optic cup; fusion of the optic fissure begins with apposition of the inferior lips of the ventral-most optic cup and continues anteriorly toward its rim and posteriorly along the optic stalk
Exact source: MP:0012536
